neuron projection development
Macaca mulatta, Gene Ontology annotations

The process whose specific outcome is the progression of a neuron projection over time, from its formation to the mature structure. A neuron projection is any process extending from a neural cell, such as axons or dendrites (collectively called neurites).

Identifier: GO:0031175
Parent terms: is a plasma membrane bounded cell projection organization; part of neuron development
Child terms with annotated genes: dendrite development (46); neuron projection regeneration (5); neuron projection morphogenesis (271); inner ear receptor cell stereocilium organization (10); dendritic spine morphogenesis (11); axon development (234); neuron projection guidance (142); neuron projection fasciculation (9)
Aspect: biological process
Evidence codes: IBA biological aspect of ancestor; IEA electronic annotation; ISS sequence or structural similarity

Genes annotated directly (1):
- APOE (apolipoprotein E): involved in, IEA; ISS

Genes annotated directly: involved in, IEA (48):
ATCAY BLOC1S6 BTG2 CAMSAP1 CAMSAP2 CAMSAP3 CYFIP2 DIAPH1 DOCK7 ECE1 EDN1 EDN2 EDN3 EDNRA EPHA8 ERCC6 F6UKE7 FLRT3 GSK3B HDGFL3 IL6 L1CAM LAMB1 LGI1 MAP1B
MICALL1 MYOC NAV2 NTRK1 OPHN1 PDZD8 POU4F1 PQBP1 PRMT1 PSD RAB11A RAB13 RAB35 RAPGEF2 RASGRF1 ROCK1 SH3GL2 TBC1D23 TMEM108 UHMK1 ULK1 VRK1 WASF1

Genes annotated directly: involved in, IBA (36):
- ADGRF1 (adhesion G protein-coupled receptor F1)
- ALCAM (activated leukocyte cell adhesion molecule)
- ARTN (artemin)
- CDH23 (cadherin related 23)
- CDNF (cerebral dopamine neurotrophic factor)
- FRY (FRY microtubule binding protein)
- FRYL (FRY like transcription coactivator)
- GDNF (glial cell derived neurotrophic factor)
- GPM6A (glycoprotein M6A)
- GPRIN1 (G protein regulated inducer of neurite outgrowth 1)
- GPRIN2 (G protein regulated inducer of neurite outgrowth 2)
- GPRIN3 (GPRIN family member 3)
- LONRF2 (LON peptidase N-terminal domain and ring finger 2)
- LYN (LYN proto-oncogene, Src family tyrosine kinase)
- MANF (mesencephalic astrocyte derived neurotrophic factor)
- MAP4 (microtubule associated protein 4)
- NEDD4L (NEDD4 like E3 ubiquitin protein ligase)
- NRTN (neurturin)
- PPP1R9A (protein phosphatase 1 regulatory subunit 9A)
- PPP1R9B (protein phosphatase 1 regulatory subunit 9B)
- PRICKLE2 (prickle planar cell polarity protein 2)
- PSPN (persephin)
- PTPRG (protein tyrosine phosphatase receptor type G)
- PTPRK (protein tyrosine phosphatase receptor type K)
- PTPRT (protein tyrosine phosphatase receptor type T)
- PTPRU (protein tyrosine phosphatase receptor type U)
- PTPRZ1 (protein tyrosine phosphatase receptor type Z1)
- RAPGEF6 (Rap guanine nucleotide exchange factor 6)
- RB1 (RB transcriptional corepressor 1)
- SAMD14 (sterile alpha motif domain containing 14)
- STMN1 (stathmin 1)
- STMN2 (stathmin 2)
- STMN3 (stathmin 3)
- STMN4 (stathmin 4)
- STMND1 (stathmin domain containing 1)
- TNXB (tenascin XB)

Genes annotated directly: involved in, IBA; IEA (8):
- MAP2 (microtubule associated protein 2)
- NCDN (neurochondrin)
- PRICKLE1 (prickle planar cell polarity protein 1)
- ATXN10 (ataxin 10)
- PTPRM (protein tyrosine phosphatase receptor type M)
- NEDD4 (NEDD4 E3 ubiquitin protein ligase)
- A0A5F7ZV16
- DTNBP1 (dystrobrevin binding protein 1)

Genes annotated directly: involved in, IEA; IBA (5):
AGER CDK16 LRP12 VAPA ZFYVE27

Further genes annotated to more specific terms (298):
GAS7, ROBO3, CNTN5, MYO3B, DLG4, NTN3, ACTB, EFNA3, CELSR2, SMN1, NYAP2, WHRN, SEMA3G, LAMA3, ACTE1, NEUROD1, TRIO, MYPN, SEMA4C, C11H12orf57, CTNND2, RYK, BRSK2, ANKRD27, ANK1,
CNTN1, SLC12A5, CXCL12, BAIAP2, ABITRAM, DAG1, RAC3, NEO1, TRAPPC4, PLP1, TPRN, DAB2IP, LOC708538, PPP1R12B, USP33, CDK5R1, LAMB4, APOD, LMO4, PTPRJ, ZNF365, LOC700393, EFNB2, EPHA7, EFNB3,
RIC1, MEGF8, A0A5F8A3D7, LAMA2, SHANK3, GAP43, KIFBP, PITPNA, CNTNAP1, CLRN2, ROBO2, FAT4, NTF3, B4GALT5, UBE2D4, DBN1, SDC2, CSF1R, USP9X, SEMA4G, LAMB3, PTPRH, SLIT3, PLXNB1, MPDZ,
EPHB3, COBL, SZT2, SEMA3F, PPP1R12A, SEMA6D, SNX32, UNC5C, GPR37, NRP2, VEGFA, UNC5B, FOXB1, VPS54, KALRN, SEMA3A, MAP1A, ACTL8, LRP2, PLPPR4, ARK2C, SPAST, MAP1S, ULK2, PLXNA4,
MYCBP2, TAOK2, GPM6B, NTNG2, SEMA5B, PLS1, BHLHE23, NTN5, SLIT1, SCARF1, LRRK2, TENM4, VANGL2, BTBD3, FOLR1, SRGAP2, NCAM1, WASL, DOCK10, EPHB2, EFNA2, ISL2, NYAP1, TNN, APP,
NELL2, SEMA4D, NREP, SEMA5A, SCN11A, NCKAP1L, NEUROD2, ADAM17, SLITRK5, CYFIP1, SHANK1, LAMB2, GRXCR1, ARHGAP35, SVBP, SEMA3B, PPP1R12C, EPHB6, PTN, NRN1, TUBA4A, VASP, UNC5A, CRTAC1, S100B,
NEUROG3, MCF2, SLC25A46, NEXN, DSCAM, BDNF, STK11, OLIG3, CDK5, ACTBL2, LAMC1, PRKG1, CDC42, TSC22D4, ZDHHC17, ALS2, LHX1, EPHA10, KIF5C, NTN4, CDK5R2, NPR2, LST1, SEMA6A, A0A1D5QE29,
ACTG1, SHTN1, ZPR1, SLITRK2, ROBO1, NFASC, SLITRK4, CAMK2A, NRP1, SPG11, CHL1, BOC, FLRT1, MEGF9, TMEM106B, NEUROG2, PACSIN1, NFIB, NCAM2, CD3E, NEUROG1, F7DYX8, USH1C, ACTL6B, B4GALT6,
LAMC2, PTK7, PALLD, NTN1, SMO, DCC, NRN1L, PAFAH1B1, VASH2, CHN1, DRAXIN, EPHA5, ATOH1, C9orf72, RAC1, ARHGEF25, EMB, EFNB1, TRIM46, SLITRK3, BMP7, SLIT2, IFT88, ENAH, PLXNA3,
NPTN, RAB3A, ATP9A, LOC705671, LAMC3, CTNNB1, TSKU, NPTX1, SOD1, UNC5D, NEUROD6, WNT7A, CSPG5, FZD3, SSNA1, BHLHE22, SEMA3C, EPHA3, SEMA4A, TUBB3, NRCAM, NEUROD4, SEMA6C, BRSK1, SEMA7A,
MYO16, MAP6, APLP2, OMG, SEMA6B, LRP4, EPHA4, PLXNA1, EVL, NTF4, ATOH7, CELSR3, SEMA4B, BSG, WNT5A, KIF20B, UGT8, EPHB1, PHACTR1, RTN4, KLHL1, EFNA1, DSCAML1, SEMA4F, CTTN,
EPHA6, OTX2, AFG3L2, ISL1, NOTCH1, DCHS2, GRM7, OLIG2, TENM3, SLITRK6, CNTN2, TENM1, SEMA3E, NEFH, CHRNA7, IGSF9, ROBO4, MAPK8IP2, SEMA3D, LLPH, TENM2, PTPRO, EFNA5
